Disease: Aplasia/Hypoplasia of the middle phalanges of the hand
Species: Homo sapiens
Database: DisGeNET, all sources
UMLS: C1862152
Class: Finding

Score 0.1 to 0.3 (7):
- GJA1 (gap junction protein alpha 1)
- NOG (noggin)
- PTDSS1 (phosphatidylserine synthase 1)
- FIG4 (FIG4 phosphoinositide 5-phosphatase)
- COG4 (component of oligomeric golgi complex 4)
- RAB23 (RAB23, member RAS oncogene family)
- BHLHA9 (basic helix-loop-helix family member a9)
